TLE3 (TLE family member 3, transcriptional corepressor) (part 2 of 6)
Homo sapiens, GTRD 20.06

Method: at least one ChIP-seq meta-cluster of the factor in the promoter, -1000 to +100 bp from the transcription start site

Bound genes, continued:
TRNP1, PSENEN, PALMD, MGMT, LITATS1, PSKH2, CFAP161, SH2B1, NCOR2, ENSG00000229862, STRN, ING2, FADS3, DRC2, ZWINT, ZBED6, FGL1, ZNF736, ESRP2, TLCD5, AC012442.2, ZNF311, LOC105376060, ZNF235, RNU7-159P,
TOGARAM1, ASNSD1, AC007881.2, ULK4, TMEM201, ABCC3, ATG9B, FER, TCHP, AC095057.2, FAM86B3P, TMTC4, EPS15-AS1, DNM2, PRLR, NR3C1, GPNMB, CMC2, SLC45A4, GALK2, PPIH, FLVCR2, LTBP3, UQCRB-AS1, ZNF860,
SPARC, SLC38A2, SPAG17, ENSG00000272274, TROAP, HMGA2, HEATR5A-DT, ENSG00000228098, DTX2P1-UPK3BP1-PMS2P11, SLC14A1, CTNNA1, YIPF1, ZNF821, AC118755.1, MCCC2, ENSG00000267526, MARCHF2, AGTPBP1, ENSG00000260678, AP3D1, ENSG00000230375, CCZ1B, KCNC2, KRT8P19, HRCT1,
BMX, AADAT, ENSG00000205622, AC108134.3, CTNND2, ZNF25-DT, ENSG00000281325, TMEM86A, ESRP1, ENSG00000280060, ENSG00000267179, LMX1B, ENSG00000253964, MACROH2A1, DPYD-AS1, RP1, TM9SF2, SKP1, SSBP2, KPNA2, LOC100289091, EYA2, LEMD2, TSGA10, LRRC23,
FLCN, ENSG00000223725, MCRS1, FAM184A, SPATA6L, HILPDA, SH3GL3, NOSIP, RBM38, HBEGF, AL354994.1, LOC105375635, KCNJ2, LINC01990, ENSG00000256417, TPRKB, QSER1, TRAFD1, TRMT6, MIR563, NUF2, MCM8-AS1, TMEM134, ARAP2, ATP5MF,
C17orf75, MRPL1, SPAG9, PLG, GLDN, ENSG00000280299, DIAPH1-AS1, ELL, LAMA1, COPE, LINC02739, ENSG00000254067, SND1, ENSG00000234476, ZBTB4, ARRDC1, ETNK1-DT, NCEH1, ENSG00000240790, RBM26, HAS2, S100A14, AC073325.1, LOC100421259, NDUFAF6,
TMEM131L, RNU6-1160P, TRADD, ALDH3A1, SERPINB3, KRTAP2-4, TTC39C, ZNF549, C3orf62, SMG6, AC097372.1, XPOTP1, ABRACL, SPINK4, ENSG00000256343, TMOD3, PNPLA1, CLGN, PIDD1, TYW3, LOC107986951, SFT2D1, MSH5, LOC124900554, ENSG00000231060,
AC093010.2, HNRNPA2B1, ENSG00000273167, AL139350.1, PURG, RGS6, TRIML2, LRRC20, RNU6-1291P, LUC7L, ASH1L, AP005137.2, IL12RB1, COX7B, CHAF1A, A2M, MGAT5, ENSG00000235595, CBL, MAPK13, LAMB2, LRRC2-AS1, RNGTT, SNX30, MSRB1,
ENSG00000255169, IL12A, ENSG00000187653, ELANE, MYO18A, ENSG00000226243, ENSG00000251685, CAPN5, CLMAT3, CATSPERE, LINC02251, ENSG00000253917, RNU2-19P, SEC22B, ADH1C, RNF214, AL035701.1, AL359182.1, DAB2, AL133297.1, FAM78B, SUB1, MIR3667, SMAD2, IFI6,
AL035416.1, CDIN1, GNAO1, LINC02889, POLR2E, LINC00707, CUL4B, RPL24P8, TMEM106A, CSGALNACT2, PDZPH1P, H3-3B, VPS26BP1, KLHL8, LINC01697, COL25A1, LINC00112, AC084346.1, PNRC1, CCNL1, MED23, RN7SL68P, DNASE1L3, IMPDH1, ENSG00000228420,
SYTL5, AC003991.1, MAP1B, AC096540.1, RN7SKP68, RNU6-726P, AC025822.2, SGMS1, FOCAD, LOC101927993, SNORD15A, UBE2A, THUMPD3-AS1, TAS2R19, KLF17P2, C1RL-AS1, ENSG00000230021, ENSG00000262759, ENSG00000249085, LOC730098, LOC105370185, ID1, ENSG00000276087, EIF2B1, TRIM27,
LANCL2, CBR3-AS1, C11orf71, AC005632.3, KLF3, MAL2, RN7SL78P, TSG101, CDC123, RPS3, LINC01960, RN7SL127P, ASB2, RNVU1-19, TACR1-AS1, CDC50B, SLC11A2, FAM225A, DNAJB12, ENSG00000259404, NDUFAF5, ODAD4, KCNQ4, LPP, LINC00052,
RECQL5, LINC02733, KCNIP2, ENSG00000234967, IRF6, AL136131.2, MLLT1, SF3B1, ZXDB, DHODH, GEN1, MYOF, ENSG00000237753, TBC1D31, MPI, N4BP3, RBM5, PUM1, GSTA5, ENSG00000235790, ABCF2, NKX2-1, ENSG00000265888, CPSF1, BBOX1,
PLEKHG3, SNHG20, AC011840.4, SETD3, RN7SL518P, LOC101929609, TPX2, LOC644169, PLCE1, ENSG00000236420, MIR2113HG, RAB18, TCFL5, ENSG00000004866, DHDDS, B3GALT1-AS1, GPR176-DT, RN7SKP190, LURAP1L-AS1, KLHDC7A, RADIL, CHSY1, SSH2, EYA1, CHEK2,
DNPEP-AS1, SEPTIN5, PPFIA3, PTGES3L, ISLR, UNG, TGFBR1, THBS1, GPR160, SMAD3-AS1, AC092675.1, ZNF337, DHRS3, LINC02909, GRIA3, TCF4-AS1, ATN1, NFE2L1-DT, LRRC37A11P, OR7E94P, G3BP1, SNX27, ZNF843, ENSG00000244513, SLC2A11,
AC021506.1, AC008608.2, ACYP1, VWA5B1, AL583722.1, TBX19, SLC51B, RAN, SDCCAG8, TNRC18, BGN, TMBIM6, PROCA1, ENSG00000258457, WDR45, CSTF2T, SPECC1, BMAL2, CEP290, ENSG00000237530, GSTM4, ZNF527, PGD, MSLN, SNX7,
ZNF202, SUPT20H, AC034102.3, TPP2, ENSG00000255641, NDUFV2, SYT17, RPL8P5, ZDHHC8BP, EIF2D, SPTLC2, CLSTN1, LINC00877, HIP1, EPN2, FBXO31, LTBR, LINC01271, SPIDR, ATP9B, ARID1A, TEAD4, RPL12P25, H4C4, RNU6-1214P,
MRPL10, EBLN3P, SCAI, LOC101928894, RAB34, EPC1-AS1, SMIM36, INTS15, CERK, MT-CYB, NAA50P2, ACVR2B-AS1, ENSG00000233711, RNU5F-8P, LAMP1, CD58, ARPP19, WASHC2A, HYAL2, PCDHGC3, ENSG00000275981, TRIM69, MPHOSPH10P1, ENSG00000255254, VTA1,
TFAM, ENSG00000279957, TLE5, SALL4, TRAPPC11, AC012501.2, SLC22A11, TMCC2, SRSF1, ENSG00000248503, DOP1A, PDCD1LG2, RAPGEFL1, H2AC25, PVALEF, CASP4, UBL7-DT, TG, CDKN2C, KNOP1, APEH, BAX, TMEM18, AL133167.1, SETX,
AC108482.1, PLCB2, TEX261, NALT1, MIR4269, SOSTDC1, NIF3L1, WIPF1, H2BC20P, UQCR11, SLC71A1, CASC3, SLC4A2, ENSG00000271086, NATD1, AC027335.1, LINC02392, NT5DC1, AC010913.1, APCDD1L-DT, ENSG00000262097, PHF20, CADPS2, DENND4B, FAM222B,
SVIP, RPS6KA2, ENSG00000279407, SUZ12, TBCD, CAB39, LINC01426, TSPAN10, EVL, SMG9, AL161756.1, FIBCD1, VOPP1, ZNF786, AC021594.1, ING1, AL139286.2, SEC24D, ROR1-AS1, ZNF470, ENSG00000229131, PADI4, CCNY, NR2C1, ARL4D,
BKGD, AL355472.3, RNA5SP333, ENSG00000263748, JAKMIP1, CUL5, ENSG00000249955, SPECC1L-ADORA2A, SNCAIP, CALD1, SLC41A3-AS1, NAV2-AS3, TEX26, TDRKH, SLC29A3, WNT10B, LINC01494, AC128687.2, TMEM191A, FGFRL1, LINC00570, PLAGL2, SLC35F2, ENSG00000283623, SMC2,
KHSRP, ABHD14B, TGM4, AQP7, ZNF26, ENSG00000254623, MAT2B, AC012038.1, SRSF7, ANKRD17-DT, RPL11P5, AP1S3, MIR548H3, DTNB, RNASE11, CRTAP, EHD2, ZNF397, GDI2, EIF1AXP2, S100A3, CAMK4, STRADB, CSTF1, AC106028.2,
AC124276.1, ACBD4, RNU6-554P, AC132872.2, CIMIP1, LINC00941, IFTAP, ENSG00000249489, FAM47E-STBD1, AC017071.1, AC064805.1, LINC02608, GSTM5, TMEM121, LAIR2, ENSG00000267550, GNB1-DT, ATR, SIN3A, BMP2K, ENSG00000236347, NPC2, ATG4D, CDIPTOSP, RPL7P7,
LAT2, PLEKHG4B, SPOCK2, STRN4, RAB7B, LINC02545, ENSG00000271443, RNU5A-8P, PPIAP17, SPTB, ACP3, MT-CO3, DHRS1, ENSG00000228289, AC027277.2, RBBP5, AC079313.2, KLHL9, TRAM1, GNAI2, NUP188, FNBP1, HOXC9, NSG2, ELOVL6,
SVBP, LINC03033, ENSG00000227160, NUTF2P6, TRMT1L, PDE6C, S100A11, TOMM34, ENSG00000278948, GDPD4, ADRA1A, LINC00336, RNU6-268P, COQ8B, GPR171, CUZD1, WNT11, CACHD1, CSNK1G2, MIR4776-2, KDSR, ENSG00000214439, RPL17P13, CBX6, ENSG00000266155,
ENSG00000283332, LOC100533727, MAPK9-DT, NUDT1, ATP6V0A4, LEPROT, JMJD6, ENSG00000255121, EXOC2, SLC38A4-AS1, THOC2, AC004870.2, SEPTIN7P13, ENSG00000259115, RPL23AP66, RPL9P14, ATP6V0E2, ENSG00000267110, MAFG, AC246785.3, CELSR1, LOC105375523, RHOH, CCDC91, RWDD3,
ENSG00000269519, BAD, LOC100420320, AL031663.3, POLG2, PTOV1-AS1, PLPPR1, SLC35E1, MIR4435-2, MIR6892, LOC100421257, AL096869.3, SUCLA2-AS1, RBM10, ZHX1-C8orf76, ENSG00000251249, PLA2G4B, ENSG00000236307, BROX, MAPKAPK5, ENSG00000273623, MT-RNR1, CASP14, ATP8B3, ACACB,
NAGPA, DYNC1I2, KLHL12, DENND2D, SENP1, PDCL3, ENSG00000260213, ALDH1A3, HSD17B2, DSCAM-AS1, ENSG00000198106, ZNF436-AS1, DPP3, CCDC183, TGFA, RAD23B, GRK4, ABCG1, EXD3, ABCF1, CD302, ATP5MC3, AC026691.1, ENSG00000230428, LMCD1,
ARHGAP29, FEN1, ALDH1A1, TMEM41B, SLC60A1, AC004160.1, ANXA11, COXFA4L2, KRT79, RPAP3, KREMEN1, SAV1, AL138999.1, BIRC6, ENSG00000270689, FAM162A, TUBA3FP, ZNF391, KANSL3, ENSG00000262001, RIOK2, KRAS, PIK3CD, BDKRB1, RTF2,
TXLNA, ENSG00000248966, LSM12, STPG2, ENSG00000270980, TMEM39B, DDOST, YPEL5, AC004233.2, MIR4520-2, ENSG00000279601, RPL22P19, ENSG00000186301, RIBC1, ENSG00000272145, ENSG00000219491, AC114956.1, GGTLC4P, AC011731.1, ENSG00000249116, TALDO1, KDM2A, ZNF318, LOC112268270, ENSG00000257680,
IGHV3-22, BCAN-AS2, LINC02532, ENSG00000265460, ALDH8A1, CARHSP1-DT, C19orf44, NUP107, ANXA10, LIMS2, HHIP, LINC01513, SUN1, AC004691.1, NDUFS7, ARHGDIB, FDPS, SDHAF3, H4C11, LINC02912, PDE4DIPP6, AC079414.3, KRT83, ANKUB1, LONP1,
AL357314.1, NR2F2-AS1, IL1B, ENSG00000279322, BCORL1, PPM1E, MARK4, CENPT, AK2, ZBTB26, LRCH3, CPQ, MAPK14, Z98752.4, QARS1, ENSG00000225727, ELF3, LOC105375303, RAD17, ENSG00000280298, ENSG00000277466, TTC12-DT, MSL1, ZNF833P, DOT1L,
CHML, MYCBPAP, PHYHIP, ENSG00000229068, UMPS, AC022098.2, KLHDC10, ENSG00000237141, AKR7A2, SAP30BP, FP325332.1, ST8SIA6, ACOX3, FAM149DP, SLC8B1, TMEM254, HMGCL, LASP1, ZNF18, AGRN, C9orf152, UPP2, DMGDH, URB1, SRD5A3-AS1,
WDR62, SS18L2, ZNF608, ACTR6, CTNNBIP1, TLE1, KIAA1217, CHST13, NT5C2, NR2F2, METRN, RNU7-134P, PAX6, POLR3F, TOP6BL, LINC02798, MT-TC, LOC100421273, TADA1, DNM1, CHRNE, RPL5P24, AQP5, LYPD6B, AC009269.3,
LOC729732, ZFYVE28, IFT122, AC064807.3, NUP50, LOC102467226, AC138393.3, NCR3LG1, ERI3, SGPL1, PHF3, ENSG00000215156, KLHL41, SMC3, EHBP1L1, NGEF, ENSG00000237298, CBLC, ENSG00000279086, PXT1, IGLV3-12, TRIM34, PPFIBP1, NKTR, TMEM68,
TTC21B, XKRX, ENSG00000215486, NUP43, IL20, DDR1, ENSG00000242770, LOC124903523, AC105219.2, ENSG00000214581, CFAP221, PUS10, ZNF485, ENSG00000279491, PIGBOS1, KATNBL1, AL133240.1, DKKL1, ENSG00000197943, ENSG00000196295, SNORD112, MRPS34, MRPL11, RNU4-47P, ENSG00000272980,
AP002892.2, LPAL2, KCNJ5-AS1, RNU6-1233P, LOC101928450, AC004895.1, BRD3OS, IKBKB, RFX4, MT-CO2, NUFIP2, ANKFY1, RPL13P5, ANGPTL1, KLLN, CLDN1, KRR1, CNGA1, ENSG00000216753, ARMH4, ARHGEF10L, ACOT13, SLC24A4, NPHP3-AS1, JPT2,
CNN3, ENSG00000269945, TIGAR, AL645465.1, THOC1, AL162464.1, UBA6-DT, CEBPZOS, ENSG00000261268, SLC1A7, NOL9, ENSG00000225850, RN7SL51P, CLIC5, SERAC1, LINC01145, SMG7, WARS1, ENSG00000257303, AC008662.1, MYCBP2, AL133467.2, SNRK, CHCHD6, AC008250.2,
PPL, RNA5SP144, ENSG00000232505, IER2, MAN2B2, CLPB, RPL34P16, CP, ATF2, CTXND1, FAM151A, MTRR, ENSG00000272933, RNU4-75P, RN7SL531P, ANAPC2, TSKU-AS1, CEP76, XRRA1, NYAP1, SNORA11B, ARNT, AGO2, MIR1302-4, RPL6P25,
ZSCAN31, RN7SL749P, PNLIPRP1, TXN, RNU6-1181P, SLC27A3, ZNF629, ENSG00000277013, ENSG00000260170, ARL5B, ZNG1A, UBE2T, KIAA0513, RMP24, LIPA, LINC02009, GDF15, MATN2, COPS5, SAR1A, AF064860.1, TMEM59, PROKR1, NEB, LONP2,
KIF22, SUSD3, LZTR1, MINK1, METTL21A, MIR181C, RORC, LINC00665, METTL5, FALEC, IRX4, SIK3, RNA5SP155, CBR3, CALR3, AL049794.2, MTIF2, ALPK2, MRPS5, AC024909.1, MIGA2, AP001208.1, ENSG00000257852, LINC01484, RPSAP65,
FLNA, ENSA, ENSG00000224896, XXYLT1-AS1, MALSU1, GPR82, ARID3A, INPP5A, UBE2N, ALDH3A2, ADIRF, ZFAND6, ENSG00000260443, PLAT, ENSG00000260851, PSMB3, RAB5B, MRPL49, ENSG00000214283, ZNF598, KPNA4, FANCG, MAP6D1, NOSTRIN, GNPAT,
CORO7, GEM, SLC6A3, PEAR1, UTP23, LINC00957, SERPINB1, MIR187, RHOF, C5, MTSS1, TRIM41, SORBS1, RN7SKP223, AL138762.1, BBS9, E2F1, MSI2, ENSG00000267452, RNU6-821P, SLCO2B1, ZFHX2, LMX1B-DT, SYNC, PMAIP1,
AL137071.1, ENSG00000230198, RUNDC3B, RFXANK, ENSG00000239911, BLOC1S5, CDC25B, ACOX1, GNAS, NAXD-AS1, APOD, PSMA1, TCF4, SLC38A2-AS1, HCAR1, RABEP1, ENSG00000231150, ENSG00000214869, TUBGCP3, RBM27, KPNA7, EMX2OS, AP001267.1, AP001189.5, P3H2-AS1,
LINC02259, ENSG00000235810, AC005908.2, YAE1, RRP7BP, RNU6-193P, HES5, CAMTA1, VPS13A, RPS6KA3, ID2-AS1, RSRP1, SNRPGP16, CLCN1, ENSG00000258033, SRP68, RTL6, MAPKBP1, NOTO, EIF4A1, ABCA4, TOB1, SORCS2, RPS4XP11, IQSEC3,
HSPB8, SEC16A, LIX1L, HMOX2, PIGH, DHRS4L2, DENR, ENSG00000279971, ENSG00000214111, AC010267.1, UFM1, GFPT1, BMP8B, AL135878.1, GRHL1, AL356859.1, KCNG3, TRPC4, RHOC, TIPE1, WNT10A, SANBR, PRR4, GINS2, MADD,
COLQ, CENPB, RAB30-DT, KALRN, FAM151B-DT, SPATS2L, CRPPA, ENSG00000251495, HSPA4L, LOC105378305, VPS28, TJP1, ANKRD55-AS1, MIR4495, SMPD2, JMY, RPL6, CLK2, HIBADH, MTRF1, ENSG00000213126, ENSG00000232925, COMMD3, ENSG00000258565, BLMH,
BAG5, MIR23A, ENSG00000272508, GSPT1, ENSG00000278866, ENSG00000248840, DGLUCY, KAT8, EPHA7, RPTOR, GLOD5, ENSG00000223734, MYEF2, ELAC2, ENSG00000251802, LINC02980, TSLIG3B, RPS4XP12, ENSG00000215483, TGFB3, LINC02652, OXR1, CXCL17, ENSG00000281446, CXADR,
SLC67A1-AS, ARFIP2, AP005131.2, NRXN1, AK9, DCTN6-DT, AC004832.5, UBE2D1, SDC3, C6orf52, PIERCE1, NEDD4, MIR5091, SULF1, MTMR10, VWA3A, RNU6-1288P, ADAMTS6, RPL36A-HNRNPH2, LINC03013, AP000534.1, SEPTIN7P1, MIX23, ZNF831, EGR2,
LOC100507053, DIP2B, SNORA10B, CARD10, FEZF1, AL121796.1, INHA, LOC100421330, HOXA5, ENSG00000187695, BICRAL, MIRLET7A2, PLEKHM1, SLC25A48-AS1, ANKRD18B, PLD1, KCTD17, LINC02292, LINC01629, SH3BP2, ZNF286B, TMEM147, AC008703.1, ENSG00000243864, CATSPERQ,
ENC1, ZNF785, ENSG00000256353, MOCS2, AC078960.1, GBP5, ENSG00000244211, FDPSP6, MACC1, SLC38A7, ENSG00000258224, SELENOH, LAMTOR5, BZW2, SFTPC, UBAC2, PLCB4, RNU6-1144P, ENSG00000213355, AC009119.2, WDR93, LINC01315, USF1, GCNT1, ST8SIA1,
PLCB3, ENSG00000279171, ENSG00000236107, CRTC2, B4GALT6, UBXN11, ENO1-AS1, CEP68, UIMC1, TOP3B, CHIC2, CA9, TDP2, AC020656.2, MIR4422HG, UBE2V2, ENSG00000217041, ENSG00000232698, SLC35D2, PDE6D, ENSG00000227925, SDF2L1, QRFPR, PRDM15, ENSG00000250658,
ENSG00000206090, ENSG00000229143, ACSL3, ENSG00000178457, ENSG00000233058, CNOT12, PLEKHA4, MGRN1, RPF2, AP003396.3, VAC14, CDYL, TFDP1, ANKRD12, ENSG00000266202, TLR5, ENSG00000230980, LCOR, TRMT10A, PODNL1, JAG1, LOC124904048, ENSG00000178836, ARHGEF6, POLA2,
HSDL1, ENSG00000169084, AL513314.2, ENSG00000255234, RPL36AP21, TRIM2, CAB39L, NCOA6, ENSG00000244358, AC105271.1, ELK2AP, ENSG00000280122, TM9SF3, SRSF8, GALT, MTCO1P18, PREX2, SLC7A5, SEC31A, WNT3, RXFP4, PTPN18, ENSG00000228288, NRK, ENSG00000259467,
EGFL8, KMT2D, ENSG00000268889, FAT1, COL11A1, GOLGA4-AS1, MPZL2, TTLL5, ALDH5A1, ENSG00000264340, ENSG00000228839, BBS4, DICER1-AS1, SGPP1, ADGRL1-AS1, ENSG00000215221, OPN3, AL589843.1, TNIK, AL161757.2, NORAD, DPP8, MTIF3, MIMS2, MAP9,
IL1R1, SPATA1, NCBP2AS2, MRPS24, ENSG00000226944, MIR7849, ZNF503, ENSG00000226419, NDUFB10P2, LMO3, ZXDC, FOSL1, VANGL1, FSD1L, ENSG00000273373, PADI1, ENSG00000280354, PACRG, INMT-MINDY4, ENSG00000280893, MAPK3, ENSG00000261439, ENSG00000228305, C8orf82, ZNF19,
PGM3, LINC01600, AC009088.3, H2AC13, RPL23AP77, ENSG00000228956, TNC, RPL5, ZNF443, SORBS3, ENSG00000241690, AL662844.4, CYCS, LINC00240, CCSER2, PTPN2, HIRA, FAN1, CLPTM1, ENSG00000215296, ENSG00000237166, DALRD3, ENSG00000283485, SFSWAP, RPSAP74,
AREG, ENSG00000224093, ERF, DCK, RPL21P122, AKAP2, ENSG00000224080, ENSG00000258704, LINC00466, EIF3G, LOC102723834, COBL, RAD9A, AC104662.2, APBA2, TJP2, RN7SKP11, LINC02102, ENSG00000237194, ENSG00000262099, GYG1, BOD1L1, MT-ND5, USP17L24, RAB17,
AL121790.1, FLOT1, SLC6A11, MORF4L1, SSTR5, SNAP91, CHLSN, ENSG00000176933, MBD2, SMAD5, CCNJL, TANK, CSGALNACT1, ZRANB2, GGT5, PPP3CB-AS1, AC008438.2, LINC02901, SLC3A2, MBL2, KNTC1, FENDRR, NUDT19, CEP120, ENSG00000282988,
PPM1G, POU2F3, ENSG00000224069, TTI2, ENSG00000250815, ENSG00000278966, NHLRC4, SNED1, CPVL, ENSG00000186676, ACSS1, PFKFB3, Y_RNA, CARS2, MYO3B-AS1, AC100801.1, PLA2G12A, HSP90AA1, NDUFS6, TPRN, UBAP2L, AC068675.1, SNORD93, SNORC, CDSN,
DAD1, N4BP1, ZDHHC11, FAM43A, TTLL1, BAZ1B, GANAB, AP005432.2, AC104777.1, RNU6-308P, SYNCRIP, SNORD19, ENSG00000257169, GIN1, KIF26A, OPRM1, CSRP2, MGC12916, LINC01767, PSD4, GTF3A, GTF2F2, MIR4513, JPH2, YPEL3-DT,
LYN, DEPDC5, ENSG00000228274, FBXO28, CYP4F3, ENSG00000186493, LOC124900498, TARS1, TLR3, CHRM3-AS2, PPM1B, ENSG00000279221, ST7-AS2, AC013394.1, AP006545.2, HEXIM2, C8orf76, PNN, CLPSL2, NCKAP5, AC021016.3, SLK, HELZ, NKAPP1, DEFB1,
ENSG00000226952, MTND6P24, ENSG00000204060, RPPH1, GLUL, MAML3, LOC124900339, LOC105371062, NR1D2, CATSPERD, YPEL2, CORO1B, SLC35C1, LINC01179, ENSG00000278077, SNHG11, NECAP2, MED19, RNU6-535P, ARHGEF18, ENSG00000259217, SYBU, BPIFB1, FTCDNL1, LINC01730,
ARHGEF10, POLR1F, AC005100.1, CCPG1, ZGRF1, MKRN2, ADAM17, NDUFAF1, FAM47E, AC105389.1, AC012409.4, H2BC7, ANKRA2, CIAPIN1, KDM3B, ENSG00000223396, RNY1P14, ABTB1, MIR4501, ENSG00000260285, ENSG00000248755, AP006621.4, CACNB1, GALNT2, LMNB1,
EDEM2, S100A12, EMCN, ADRB2, TM4SF5, LOC105371574, ADAM9, PI16, KCNIP2-AS1, ACTBL2, TBL3, HNRNPUL2, ACAD10, TMEM59L, LOC124903956, UBXN6, MSANTD3, RNF38, SMIM15, AC005288.1, TINAG, AC007405.3, ENSG00000203706, IL17RA, IL11RA,
MST1L, SRPK2, COTL1, CAPN10, EIF3D, RNA5SP240, CRELD2, CYP4B1, AKAP13, ZER1, ENSG00000235214, APBB1IP, GFI1B, DNASE2B, RPL3P4, DOK7, LIMA1, ATP6V1H, NAV1, LOC105372165, ENSG00000229016, CAPS2, VWA2, CPLX1, NQO1-DT,
TMEM156, FBXO3, CD63-AS1, TBC1D9, DNAAF1, DEPDC1, TCEA1, AQR, PCID2, BCLAF1, SLC25A18, ENSG00000224711, BRSK2, OSBPL9, PRMT1, PDE4DIP, SLC17A8, AC017015.2, RBM47, ENSG00000266904, MIR5707, TTC7B, USP27X, ENSG00000279004, ENSG00000231579,
FGFR3P4, ENSG00000267519, STAP1, FLJ30679, GLRX2, UBAP1, ZIC4, RPL5P28, PRXL2A, AP003059.2, WAC, AC068724.1, OOEP, INO80B, POLR1E, FANK1-AS1, RPS8, ZNF620, ENSG00000258128, BTC, STK35, SLC9A1, SNX25, ENSG00000232046, PEX11G,
HACD1, AC093512.1, TBL1X, GRAMD4, DNAJC1, AC004870.4, CAP2, AC005332.1, SMAP2, UFL1, ENSG00000267530, NCAPD2, SMARCAD1, CXCR2, TM9SF1, IVD, CYB561, PCSK1, AL023581.1, RNU2-5P, CDK15, FHAD1, PCAT7, CBLL1, NEPRO-AS1,
FGFR1, AL109838.1, CSF3R, ENSG00000259409, GPR107, SLC22A4, CCAR2, ENSG00000253810, DYM, STON1-GTF2A1L, RPL4, ACTR1B, RNU1-142P, PLEKHF2, SERTAD4, GPAM, ENSG00000279925, BBS1, DUSP16, RNA5SP512, TEX41, S100PBP, LINC02112, STAU2-AS1, SNORA30B,
SNCAIP-AS3, LBH, NDNF, STC2, SLC38A9, MIR3168, ITGA1, ENSG00000232627, PDE1A, ZEB1-AS1, KRT10, SAA2, DZIP1L, STON2, FBXW7, CHERP, RAP1GAP2-AS1, C1orf198, LINC02875, ASB13, LDHB, RNASE2, ITGB8, PTCD1, MIR6811,
MALL, ANKRD49, IFT80, P3H2, GFOD3P, ENSG00000283219, AL354861.2, TNFRSF19, TRIP10, CDH7, TVP23C, AIFM1, GRB10, CEBPG, AC104063.1, PSMG2, ENSG00000269966, ENSG00000259522, LNCTAM34A, ARG1, KDM1A, VWA3B, AC015540.1, PCDHAC2, ENSG00000229325,
SLC25A6P6, RNU6-784P, SNHG7, SEC14L6, RBM15B, KIDINS220, PRKG1, FHDC1, AC022884.1, ENSG00000266988, COL9A3, RN7SKP105, MAP7D3, ENSG00000254583, AC114488.3, KDM5A, ENSG00000255443, HES2, AL590723.1, GDAP1, AL160006.1, MIDN, RHCG, ANKRD13C, UNC50,
RPL32P3, UBALD1, ZCCHC4, ENSG00000177803, MIER3, SLC2A10, AP001453.1, LOC102724624, KLRG1, C10orf90, HLCS, LNPEP, TOP1MT, ENSG00000231304, ZBTB7B, TXNDC12-AS1, MGST1, PTPRU, CDCA7L, ENSG00000279799, ENSG00000228144, AL357127.1, NPTX1, AC008676.1, MBD6,
ENSG00000241592, PTPN1, MYSM1, ARIH2, ZNF638, AC083843.2, LRRC7, AC010542.2, AIMP2, ZNF296, HK1, PSMC2, SLC19A2, AC137590.2, AL121578.3, CDCP2, CLEC2B, ENSG00000232963, NPAS2, ENSG00000233639, THBS3-AS1, PDE4C, KIF13B, AL137009.1, STAT3,
ENSG00000249332, SFTA2, ALDOC, HEXB, EDNRA, NSFL1C, EPPK1, BMP1, ENSG00000230457, RHOXF1-AS1, KDM7A, BCL2L13, ARHGAP22, GRM5-AS1, RNPC3-DT, USP47, HRAS, SPX, ENSG00000278896, SLC12A6, LOC101927702, PTPRZ1, CCDC169-SOHLH2, MIR324, AC013724.1,
SH3RF2, PIGG, MT3, NME1-NME2, CELA2A, GCNT2P1, DMTF1-AS1, GFM1, LOC100129554, ENSG00000260641, RN7SL577P, NDUFB11, PIP4K2C, RASD2, AP003119.1, NEURL1, ENSG00000281039, BX284668.6, SULF2, RNA5SP20, CPNE8, SH3RF1, DOK1, GLI1, WHR1,
ATXN1, ELF4, PIGA, ENSG00000237251, AC087620.1, KRT19, WWOX, PPARD, RNVU1-6, ERLEC1, ADK, AL592071.1, EXOC6B, CEBPB-AS1, LAMTOR2, AL603840.1, PLEKHH1, ARL14, REPIN1-AS1, RGMA, ZYG11A, ENSG00000234336, LHX1, ENSG00000273331, THAP3,
AK1, FN1, AC104506.1, ZNF432, ZRANB2-DT, AC097641.2, NFIC, CCDC18, CNIH3, MIEN1, CCNO, MTND1P26, ENSG00000229559, TMEM95, ERBB2, TEPSIN, CEBPA, ENSG00000227589, ENSG00000252787, LRATD2, PPM1M, ENSG00000272694, SMC6, ERICH1, ENSG00000255427,
CSGALNACT1-AS1, KISS1, MIR4519, CNKSR1, TMEM248, AC000035.1, ENSG00000280054, CHCT1, PGM2L1, ENSG00000277583, AC112220.2, RNA5SP119, DHRS11, FRRS1, SH3BGRL3, AC100791.2, PCED1B, VLDLR-AS1, MS4A12, ZNF277, ENSG00000263312, CNTNAP3, RNF24, BST2, ARF5,
ENDOG, LRP12, ADAR, TMX1, GPRC5B, CORO6, ARPIN-AP3S2, AGR3, TNKS, AC015468.3, ENSG00000250740, ENSG00000215158, AC127002.2, ALG3, ARL14EP, DCTD, PYROXD1, PDC, MIR3936HG, TFPI, LOC124909425, NUDCD3, ERAL1, ENSG00000271874, ENSG00000244300,
UBQLN4, B2M, TRBV30, ENSG00000217120, SIKE1, LINC02323, SMC4, ENSG00000229015, LINC02906, USP31, MTHFD2P7, CAV1, MIR5197, GAS6-DT, ENSG00000260057, MYO15B, SNX10, MGST3, SLC1A3, PSMD7-DT, HDAC9, ENSG00000282682, MDFI, MICALL1, CUL3,
ENSG00000188185, CEP15, NUTF2, TRAM2, ABCB4, TUBB4A, ENSG00000205534, RPSAP52, LURAP1, LNC-LBCS, RMC1, AC026780.1, PLEKHA8, CDC42EP1, CEP57, SAAL1, LINC02104, CDCA4P1, NRG3, ACSS2, LINC00921, MKNK1, DIS3L2, TMEM184B, AHNAK2,
CYTIP, ANKRD20A11P, PRICKLE1, EIF5, ZNF423, TFEB, PTPA, GSAP, HAGH, ENSG00000257137, DAB1, USP11, RN7SKP290, ENSG00000282527, BCL2L14, RNU6-144P, SLCO5A1, LOC107984010, ERMP1, FAAP24, ENSG00000270149, ENSG00000263293, HEATR5A, ZNF77, NAB2,
AC104036.1, FPGS, PEX2, NFXL1, LINC02756, MIR4480, INPP5E, AC117386.2, MIR4295, ENSG00000257512, FARP2, CCNG2, MAF1, AL354892.1, LARS2, GAS2, ENSG00000231648, FIGNL1, ENSG00000224260, ENSG00000259459, PRSS27, ARL14EPL, MIR194-1, ENSG00000276784, CFL1,
PHACTR4, ACY1, ENSG00000279962, ENSG00000274836, Z82244.2, RPL10P15, LINC01011, ENSG00000272619, EIF3B, SLU7, CLDN24, LIPC, VEPH1, IPO4, GAD1, USP8P1, RNU6-8, DNAH2, ADORA1, SATB2-AS1, GLCCI1, POC5, AL391001.1, SCRN1, CD81,
RPL36P1, VAMP2, SOX5-AS1, ENSG00000228624, AC022007.1, CASR, SRCAP-AS1, TMEM244, RPL27A, DOK4, ENSG00000251151, AC004672.2, MIR762HG, NPHP1, LINC02028, HRH1, CHMP1B, AC007496.1, ANKRD33B, RN7SKP220, ENSG00000218672, EVI5, DCUN1D4, PSMD7, RPGRIP1,
RPL31P25, ENSG00000255145, ENSG00000238266, SNX19, CFAP69, COX6A1, MANEA, ENSG00000228782, PARD3B, AL021026.1, VPS25, PCSK6, EXOC3L4, ALPK1, PSEN2, ZNF607, QDPR, LINC02015, LINC02971, ENSG00000269014, CEP170B, PLEKHB1, ENSG00000172014, DAGLA, CLK3,
RNU6-450P, ENSG00000279629, CELA3A, PRKCZ, AC078962.3, LCMT1-AS1, RNU6-1006P, OBSL1, PKD2L2, EEF1A1P31, ENSG00000233858, STK31, ENSG00000275011, GLRX3, TXNDC11, ENSG00000267280, SEPTIN11, ERAP1, AC018521.7, CCSER1, AKR1D1, ENSG00000182109, AC099541.1, RNVU1-7, ENSG00000223039,
CHMP4C, ENSG00000225446, MISFA, MINDY2-DT, SUGT1P4-STRA6LP-CCDC180, ZFP36L2, PPP1R15B, ENSG00000225914, NRBP2, PRDM1, NRN1L, ESYT1, FRS2, ZBTB38, UVSSA, GDPD3, B3GALT4, LINC02774, CFAP99, HTRA2, RNVU1-34, ENSG00000242147, AC006994.2, RPL15P20, PLXNA4,
TUFM, C5AR2, PDE3B, TIAM1, ENSG00000257643, CCT6A, FER1L6-AS2, FAM222A, DUSP3, CDCA2, MKS1, CHTF18, ATP6V0A2, SPTSSB, EZR, LINC01126, TTLL4, ENSG00000258657, MIR4256, ENSG00000251418, ENSG00000258569, SLC16A14, ENSG00000253720, PRKAB1, EIF4ENIF1,
MED14, LOC105375341, EFNA5, ITGB2, LOC105371956, SDHAF1, KRTAP13-5P, C14orf93, TMEM69, AL359880.1, LINC00160, MRAS, ID2, ENSG00000278050, LINC02331, AC087897.2, LINC02418, GNAL, AC025280.1, RASSF3, ELL3, LIX1, AL161640.1, UGT1A6, AC005013.1,
CCDC3, SYT1, RPL7AP35, CTNND1, ENSG00000223935, C19orf47, NBEAL1, CD82, PBRM1, NADK2, APH1A, AL033384.1, ENSG00000235911, SDHAP2, ENSG00000231351, RSF1, AC022113.1, ENSG00000218586, PEX12, RNU6-1334P, MANCR, MAP4, LINC02449, ENSG00000230992, TFPI2,
ZNF22, RASSF7, MGST2, CDC14B, ZHX1, NUAK1, VAV3, CAMKK2, ZNF251, MZF1, MFF, GSN, PTGES3, MEA1, FKBP5, GBE1, Z93930.2, AC124784.1, HDAC7, LINC02401, AL117341.1, ENSG00000273541, AC004908.2, PHF6, KRT20,
EXT1, OGT, PNPLA3, HOXB8, PLXDC2, KLF10, ESYT2, EFR3B, LOX, GTF2A2, ENSG00000233482, ENSG00000229550, SUSD6, FBXO36, ANKH, ENSG00000225975, ENSG00000234509, RARS1, PGM5P2, MDS2, MED28, PDZRN3, MFSD12, CYFIP1, BORCS8,
AC105046.1, AP5B1, ENSG00000254953, AC010307.3, CREB3, DNM1L, SLC66A3, AADACL3, SLC7A5P1, KDELR2, LRIG2, SLPI, AC025031.4, SNRPB2, RPS25P7, BGLT3, ENO2, SNX1, GDA, HYLS1, LINC-PINT, LOC107986208, ENSG00000225642, AGAP1, ZCCHC12,
TMEM123, DENND5A, MEF2D, IMPACT, AC069213.1, IRF2-DT, SGO2, ENSG00000276089, PPHLN1, KLF6, CAPRIN2, PBK, ENSG00000256044, AC093732.2, NT5C3A, LINC01227, PXYLP1, SLC6A4, ENSG00000250330, FADS1, ERN1, DDB1, LOC101928446, ZNF114, VEGFA
